# Horsepox virus HSPV106 (Late protein H7)

Organism: Homo sapiens
Source: Enrichr library Virus-Host PPI P-HIPSTer 2020
Set type: human proteins that interact, or are predicted to interact, with a virus or viral protein
Resource: http://phipster.org/

Genes (15):
ATM, GRB2, RB1, RBL1, RBL2, SFN, SRC, STAT1, STAT3, YWHAB, YWHAE, YWHAG, YWHAH, YWHAQ, YWHAZ
